GO term: P-TEFb complex binding
Species: Canis lupus familiaris
Database: Gene Ontology annotations
Description: Binding to a P-TEFb complex.
Identifier: GO:0106140
Parent terms: is a protein-containing complex binding
Aspect: molecular function
Evidence codes: IBA biological aspect of ancestor; IEA electronic annotation

Genes annotated directly (2):
- JMJD6 (jumonji domain containing 6, arginine demethylase and lysine hydroxylase): enables, IBA; IEA
- TAF7 (TATA-box binding protein associated factor 7): enables, IEA
